Organism: Sus scrofa
Source: Gene Ontology annotations
Aspect: cellular component
Evidence codes: IEA electronic annotation

Genes annotated directly: part of, IEA (6):
- NIN (ninein)
- CEP170 (centrosomal protein 170)
- CCDC120 (coiled-coil domain containing 120)
- DCTN1 (dynactin subunit 1)
- CCDC61 (coiled-coil domain containing 61)
- CCDC68 (coiled-coil domain containing 68)

GO term: centriolar subdistal appendage
A protein complex which assembles on the mother centriole during cilium formation, adjacent and proximal to a centriolar distal appendage. In human, it contains ODF2, CNTRL, NIN, CCDC120c and CCDC68.
Identifier: GO:0120103
Synonyms: subdistal appendage of basal body; subdistal appendage of centriole; subdistal appendage of mother centriole
Parent terms: is a intracellular protein-containing complex; part of cilium
